Organism: Arabidopsis thaliana
Source: Gene Ontology annotations
Aspect: biological process
Evidence codes: IBA biological aspect of ancestor; IMP mutant phenotype

Genes annotated directly (1):
- APEM9 (3-phosphoinositide-dependent protein kinase-1): acts upstream of or within, IMP PMID:21487094 | involved in, IBA

Further genes annotated to more specific terms (17):
PEX4, PEX7, DAL1, PEX10, PEX19-2, PEX3, PEX19-1, PEX5, PEX3-1, PEX13, ABCD1, PEX1, PEX12, PEX6, LON2, TED3, PEX14

GO term: peroxisomal transport
Transport of substances into, out of or within a peroxisome, a small, membrane-bounded organelle that uses dioxygen (O2) to oxidize organic molecules.
Identifier: GO:0043574
Parent terms: is a intracellular transport
Child terms with annotated genes: peroxisomal membrane transport (18)
